Set: Tetrahydrofolic acid
Species: Homo sapiens
Database: Harmonizome dataset HMDB Metabolites of Enzymes
Description: A group of heterocyclic compounds based on the 5,6,7,8-tetrahydropteroic acid skeleton conjugated with one or more L-glutamic acid units. (Chemical Entities of Biological Interest Ontology, CHEBI_26907)
Link: http://www.hmdb.ca/metabolites/HMDB01846
Set type: metabolite
Association: protein-metabolite associations by manual literature curation
Measurement: association by literature curation

Genes (23):
- FPGS (folylpolyglutamate synthase)
- FTCD (formimidoyltransferase cyclodeaminase)
- GCSH (glycine cleavage system protein H)
- MTFMT (mitochondrial methionyl-tRNA formyltransferase)
- MTHFR (methylenetetrahydrofolate reductase)
- SHMT1 (serine hydroxymethyltransferase 1)
- MTHFD1L (methylenetetrahydrofolate dehydrogenase (NADP+ dependent) 1 like)
- AMT (aminomethyltransferase)
- GART (phosphoribosylglycinamide formyltransferase, phosphoribosylglycinamide synthetase, phosphoribosylaminoimidazole synthetase)
- GGH (gamma-glutamyl hydrolase)
- SHMT2 (serine hydroxymethyltransferase 2)
- ATIC (5-aminoimidazole-4-carboxamide ribonucleotide formyltransferase/IMP cyclohydrolase)
- METTL6 (methyltransferase 6, tRNA N3-cytidine)
- ALDH1L1 (aldehyde dehydrogenase 1 family member L1)
- BUD23 (BUD23 rRNA methyltransferase and ribosome maturation factor)
- ALDH1L2 (aldehyde dehydrogenase 1 family member L2)
- HEMK1 (HemK methyltransferase 1, mitochondrial release factors N(5)-glutamine)
- MTR (5-methyltetrahydrofolate-homocysteine methyltransferase)
- DHFR (dihydrofolate reductase)
- MTHFD2 (methylenetetrahydrofolate dehydrogenase (NADP+ dependent) 2, methenyltetrahydrofolate cyclohydrolase)
- MTHFD1 (methylenetetrahydrofolate dehydrogenase, cyclohydrolase and formyltetrahydrofolate synthetase 1)
- DHFR2 (dihydrofolate reductase 2)
- METTL2B (methyltransferase 2B, tRNA N3-cytidine)
